Pathway: BIOCARTA_41BB_PATHWAY
Species: Homo sapiens
Database: MSigDB C2, Enrichment Map gene sets

Genes (17):
ATF2, CHUK, IFNG, IKBKB, IL2, IL4, JUN, MAP3K1, MAP3K5, MAPK14, MAPK8, NFKB1, NFKBIA, RELA, TNFRSF9, TNFSF9, TRAF2
